# Saa4

Organism: Mus musculus
Source: miEAA, miRTarBase mature

microRNAs (7):
mmu-miR-466i-5p mmu-miR-466l-5p mmu-miR-3102-5p mmu-miR-466d-5p mmu-miR-1188-5p mmu-miR-3572-3p mmu-miR-466k
